# stradalpha

Organism: Homo sapiens
Source: Harmonizome dataset GeneRIF Biological Term Annotations
Set type: biological term
Association: gene-biological term associations from literature-supported statements describing functions of genes
Measurement: association by literature curation

Genes (8):
CAB39 MTOR PAK1 STK11 STK24 STRADA XPO1 XPO7
